Organism: Schizosaccharomyces pombe
Source: PomBase single-locus phenotype annotations

Genes whose perturbation gives this phenotype (6):
- hsp104 (heat shock protein Hsp104): hsp104delta (deletion, microscopy) PMID:32075773
- psi1 (DNAJ domain-containing protein Psi1): psi1delta (deletion, microscopy) PMID:32075773
- scj1 (DNAJ domain-containing protein Scj1): scj1delta (deletion, microscopy) PMID:32075773
- sks2 (ribosome-associated molecular chaperone Sks2): sks2delta (deletion, microscopy) PMID:32075773
- ssa2 (heat shock protein Ssa2): ssa2delta (deletion, microscopy) PMID:32075773
- zuo1 (zuotin): zuo1delta (deletion, microscopy) PMID:32075773

Phenotype: decreased protein aggregate center formation
A cellular process phenotype observed in the vegetative growth phase of the life cycle in which protein aggregate center formation is decreased. Protein aggregate centers are composed of chaperones and misfolded proteins, and are reversibly formed in the nucleus and cytosol to shield thermosensitive proteins from degradation until conditions allow disaggregation and refolding.
Identifier: FYPO:0007299
Synonyms: decreased PAC formation; decreased protein aggregate center formation during vegetative growth; decreased protein aggregate centre formation; reduced protein aggregate center formation
Parent terms: is a abnormal protein aggregate center formation
